# PMC10244410-41467 2023 39054 MOESM5 ESM.xlsx-PIE-LIN28B-GeneSymbol LIN28B

Organism: Homo sapiens
Source: Enrichr library Rummagene transcription factors
Set type: gene sets mined from supplementary tables of open-access papers
Resource: https://rummagene.com/

Genes (2033):
AAGAB, ABCB10, ABCB7, ABCE1, ABHD4, ABI2, ABITRAM, ABRACL, ACAA2, ACADVL, ACAT1, ACBD3, ACLY, ACOT7, ACP1, ACSS1, ACTB, ACTG1, ACTR10, ACTR1A, ACTR2, ACTR3, ADAR, ADARB1, ADD1,
ADH5, ADI1, ADIPOR2, AFDN, AGBL5, AGPAT5, AGTRAP, AHCY, AIFM1, AK2, AK6, AKIRIN1, ALCAM, ALDH18A1, ALDH2, ALDH3A2, ALDH7A1, ALDH9A1, ALYREF, AMBRA1, AMD1, AMOT, AMZ2, ANAPC13, ANAPC16,
ANAPC5, ANKFY1, ANKLE2, ANP32A, ANP32B, ANP32CP, ANP32E, ANXA2, ANXA2P2, ANXA5, AP1S1, AP2B1, AP2M1, AP3D1, AP3S1, APH1A, API5, APLP2, APMAP, APP, ARCN1, ARF1, ARF3, ARG2, ARIH2,
ARL1, ARL16, ARL2BP, ARL3, ARL5B, ARL6IP1, ARL6IP4, ARL6IP5, ARMC10, ARMC9, ARNT, ARPC1A, ARPC2, ARPC3, ASAH1, ASB7, ASCC1, ASH2L, ASNSD1, ATAD1, ATAT1, ATE1, ATF3, ATF4, ATF6,
ATG12, ATG3, ATL2, ATP1A1, ATP1B3, ATP2A2, ATP5F1A, ATP5F1B, ATP5F1C, ATP5IF1, ATP5MC2, ATP5MC3, ATP5MG, ATP5MGL, ATP5MJ, ATP5PB, ATP5PF, ATP6AP1, ATP6V0C, ATP6V0E1, ATP6V0E2, ATP6V1A, ATP6V1B2, ATP6V1C1, ATP6V1D,
ATP6V1G1, ATPAF1, ATPAF2, ATXN10, ATXN7L3B, AUP1, AZI2, AZIN1, B2M, B4GALT3, B4GALT4, B4GAT1, BABAM1, BAG1, BAG4, BAIAP2L1, BANF1, BASP1, BAZ1B, BCCIP, BCLAF1, BECN1, BEX4, BFAR, BICD2,
BID, BIRC5, BLM, BLMH, BLOC1S2, BLOC1S4, BLTP2, BMS1, BOD1, BOD1L2, BOLA3, BPHL, BPNT2, BRCA1, BRCC3, BRD2, BRD7, BRD9, BRK1, BSG, BTAF1, BTBD1, BTBD7, BTN2A1, BTN2A2,
BTN2A3P, BUB3, BZW1, C1QBP, CACYBP, CADM1, CALCOCO2, CALM1, CALM2, CALM3, CALR, CALU, CAMK1, CAMKK2, CAMLG, CAND1, CANX, CAP1, CAPN2, CAPRIN1, CAPZA1, CAPZB, CASC3, CASP3, CASP7,
CBR1, CBX1, CBX3, CBX6, CCAR1, CCAR2, CCDC117, CCDC124, CCDC181, CCDC90B, CCDC97, CCNA2, CCNB1IP1, CCNC, CCNG1, CCNI, CCNK, CCT2, CCT3, CCT4, CCT5, CCT6A, CCT7, CCT8, CD164,
CD320, CD47, CD59, CD63, CD81, CD99, CDC123, CDC23, CDC25A, CDC27, CDC42, CDC45, CDC50A, CDC5L, CDC6, CDC73, CDCA7L, CDH2, CDK1, CDK2, CDK4, CDK6, CDKN3, CDV3, CEBPZ,
CELF1, CENPN, CENPU, CENPV, CENPW, CEP104, CEP295, CEP43, CERK, CERS6, CETN2, CFAP20, CFAP36, CFAP68, CFDP1, CFL1, CFL2, CGGBP1, CHAF1A, CHCHD2, CHCHD2P9, CHCHD3, CHCHD7, CHD1L, CHD3,
CHD4, CHD8, CHEK1, CHIC1, CHKA, CHMP2B, CHMP5, CHMP7, CHP1, CHRAC1, CHTOP, CHUK, CIAO2A, CIAPIN1, CIP2A, CIRBP, CISD1, CISD2, CKAP4, CKB, CKS1B, CLGN, CLIC4, CLINT1, CLN6,
CLNS1A, CLPTM1L, CLPX, CLSPN, CLTA, CLTB, CLTC, CMAS, CMTR1, CNBP, CNIH1, CNIH4, CNN2, CNN3, CNOT1, CNOT11, CNOT2, CNOT7, CNPY2, COA3, COA4, COA5, COL2A1, COLGALT1, COMMD8,
COMMD9, COPB2, COPG1, COPRS, COPS2, COPS3, COPS4, COPS7B, COPS8, COQ5, CORO1C, COX11, COX14, COX17, COX19, COX5A, COX6A1, COX6C, COX7A2, COX7A2L, COX7A2P2, COX7B, COX7C, CPNE3, CPSF2,
CPSF3, CPSF6, CPVL, CREG1, CRLS1, CRNKL1, CS, CSDE1, CSE1L, CSNK1A1, CSNK2A1, CSNK2A2, CSNK2A3, CSRP2, CSTB, CSTF2, CTBP2, CTCF, CTNNA1, CTNNB1, CTPS1, CTR9, CTSB, CTSL, CTSV,
CTSZ, CUL1, CUTC, CWC27, CWF19L1, CXCL16, CYB5B, CYB5D1, CYCS, CYP4V2, CYSTM1, DAG1, DAP, DAP3, DAPK1, DARS1, DAZAP1, DAZAP2, DBI, DCAF13, DCAF7, DCLRE1B, DCTN2, DCTN4, DCTN5,
DCTPP1, DDAH1, DDB1, DDOST, DDX1, DDX17, DDX18, DDX21, DDX3X, DDX42, DDX46, DDX47, DDX5, DDX50, DEGS1, DEK, DENND5A, DENR, DERA, DERL1, DERL2, DESI1, DESI2, DFFA, DGCR2,
DGUOK, DHCR24, DHFR, DHFR2, DHRS13, DHRS7B, DHX15, DHX40, DHX9, DIABLO, DIAPH1, DIS3, DKC1, DLAT, DLD, DLG1, DLG5, DMAC1, DNAAF5, DNAJA1, DNAJB1, DNAJB11, DNAJB2, DNAJB6, DNAJC10,
DNAJC11, DNAJC21, DNAJC3, DNAJC7, DNAJC9, DNASE2, DNM1L, DNTTIP2, DOHH, DOLPP1, DOT1L, DPM1, DPYSL2, DRAP1, DRG1, DROSHA, DSN1, DSP, DSTN, DUSP12, DUSP3, DYNC1LI1, DYNLL1, DYNLL2, DYNLRB1,
DYNLT1, E2F4, EARS2, EBP, EBPL, ECH1, ECHDC1, ECI2, EDC3, EEF1A1, EEF1A1P5, EEF1AKMT1, EEF1B2, EEF2, EFCAB14, EFTUD2, EI24, EID1, EIF1AX, EIF1AY, EIF1B, EIF2AK1, EIF2B3, EIF2D, EIF2S1,
EIF2S2, EIF3A, EIF3D, EIF3E, EIF3H, EIF3I, EIF3J, EIF3K, EIF3L, EIF3M, EIF4A2, EIF4A3, EIF4B, EIF4EBP2, EIF4G1, EIF4G2, EIF4G3, EIF4H, EIF5, EIF5B, ELMOD2, ELOVL4, ELOVL5, ELP1, ELP2,
ELP3, ELP6, EMC1, EMC10, EMC3, EMC4, EML3, EN2, ENOPH1, ENSA, ENY2, EPB41, EPHB2, EPN1, EPRS1, ERCC3, ERGIC2, ERH, ERP29, ERP44, ESF1, ESYT1, ESYT2, ETF1, ETFA,
EXOC3, EXOC7, EXOSC1, EXOSC2, EXOSC5, EXOSC6, EXOSC9, EXT1, EXT2, EXTL3, EZH2, EZR, F11R, FADS1, FAF2, FAIM, FAM120A, FAM162A, FAM168B, FAM171A1, FAM199X, FAM204A, FAM20B, FAM241B, FAM32A,
FAM3C, FANCI, FARSB, FBXO28, FBXO45, FBXO7, FBXO9, FBXW11, FBXW2, FCF1, FDFT1, FDX1, FEM1B, FEN1, FHL1, FIP1L1, FKBP10, FKBP3, FKBP4, FKBP5, FLOT1, FNBP1L, FNTA, FOXM1, FSTL1,
FTH1, FUBP3, FUCA2, FUNDC1, FUNDC2, FXR1, FYTTD1, G3BP1, G3BP2, GABARAPL1, GABARAPL2, GABARAPL3, GADD45B, GALNT1, GALNT11, GALNT2, GANAB, GARS1, GATC, GCN1, GDE1, GDI2, GGA2, GGCT, GGPS1,
GHITM, GID4, GINS2, GLB1, GLO1, GLOD4, GLRX, GLRX3, GLRX5, GLUD1, GLUD2, GLUL, GMCL1, GMCL2, GNA13, GNAI3, GNAS, GNB1, GNG5, GNG5B, GNL2, GNL3, GNPAT, GNPDA1, GNS,
GOLGA2, GOLGA4, GOLM1, GOSR2, GOT2, GPAT4, GPBP1, GPI, GPN1, GPT2, GPX4, GRHPR, GRPEL2, GSPT1, GSTM3, GSTZ1, GTF2A2, GTF2E2, GTF2F2, GTF2H5, GTF3A, GTF3C3, GTF3C6, GUK1, GUSB,
H1-10, H2AZ1, H2AZ2, H3-3A, H3-5, HACD3, HADHB, HARS1, HAT1, HAUS1, HAX1, HBS1L, HDAC2, HDAC3, HDAC8, HDDC2, HDGF, HDGFL3, HDLBP, HEATR1, HEBP2, HECA, HEMK2, HEXA, HEXB,
HEY1, HIGD1A, HIGD2A, HIGD2B, HINT1, HIP1, HIPK1, HMGB1, HMGB2, HMGCS1, HMGN1, HMGN2, HMGN3, HMGN5, HNRNPA0, HNRNPA1, HNRNPA1L2, HNRNPA1L3, HNRNPA2B1, HNRNPA3, HNRNPAB, HNRNPC, HNRNPCL1, HNRNPCL2, HNRNPCL4,
HNRNPD, HNRNPDL, HNRNPH1, HNRNPH3, HNRNPK, HNRNPL, HNRNPM, HNRNPR, HNRNPU, HNRNPUL1, HOMER2, HOXB6, HSBP1, HSD17B10, HSD17B12, HSD17B4, HSF1, HSP90AA1, HSP90AA4P, HSP90AB1, HSP90AB3P, HSP90B1, HSP90B2P, HSPA14, HSPA4,
HSPA5, HSPA8, HSPA9, HSPD1, HSPH1, HTATSF1, IARS1, IARS2, ICE1, ICMT, ID1, IDH1, IDH2, IDH3A, IFRD1, IFT22, IFT57, IFTAP, IGF2BP1, IGFBP2, IGFBPL1, IK, ILF2, ILF3, ILRUN,
IMMT, ING5, INO80E, INTS13, IPO5, IPO7, IQGAP1, IRAK1, IREB2, IRGQ, ISOC1, IST1, ITGAE, ITGB1, ITGB1BP1, ITPK1, IVNS1ABP, JAM3, JMJD6, JOSD1, JPT1, JPT2, KANSL3, KARS1, KAT14,
KAT6A, KAT7, KAT8, KCMF1, KCTD12, KCTD15, KCTD20, KDELR1, KDELR2, KDM1A, KDM5A, KDM5C, KHDRBS1, KHNYN, KHSRP, KIF11, KIF2A, KIF3B, KIF5B, KIFBP, KLHDC3, KLHL11, KLHL8, KPNA2, KPNB1,
KRAS, KRR1, KTN1, KXD1, LAMP1, LAMTOR1, LAMTOR2, LAMTOR5, LANCL2, LAPTM4A, LAPTM4B, LARP1, LARP6, LARP7, LATS2, LBR, LDHA, LDHB, LEPROTL1, LETMD1, LGMN, LIG1, LIN28B, LIN52, LIPA,
LITAF, LMAN1, LMAN2, LMNB1, LMNB2, LRPPRC, LRRC47, LRRC59, LSM14A, LSM2, LSM3, LSM4, LSM5, LSM8, LTA4H, LUC7L3, LYPLA1, LYRM1, LYRM2, LYSET, LZIC, LZTR1, MACF1, MACROH2A1, MAD2L1,
MAGED1, MAGT1, MAK16, MAN1A2, MANF, MAP2K1, MAP3K7, MAP4, MAP4K4, MAPKAP1, MAPKAPK3, MAPKAPK5, MAPRE1, MAPRE2, MARCKS, MARK3, MARS1, MAT2A, MATR3, MAZ, MBNL1, MBTPS1, MCAT, MCCC2, MCFD2,
MCL1, MCM2, MCM3, MCM4, MCM6, MCMBP, MCU, MDH1, MDH2, MDK, MDM2, ME2, MEA1, MED10, MED28, MESD, METAP2, METTL14, METTL17, METTL23, METTL2A, METTL2B, METTL9, MFAP1, MFF,
MFGE8, MFN2, MGAT2, MICALL1, MICU2, MIEF1, MKKS, MKRN1, MKRN4P, MLEC, MMD, MMGT1, MNAT1, MOCS2, MORF4L1, MORF4L2, MORN2, MPDU1, MPHOSPH6, MPI, MPRIP, MPV17, MRFAP1, MRFAP1L1, MRM2,
MRM3, MRPL10, MRPL11, MRPL12, MRPL13, MRPL14, MRPL15, MRPL16, MRPL18, MRPL19, MRPL20, MRPL27, MRPL3, MRPL30, MRPL36, MRPL37, MRPL42, MRPL45, MRPL48, MRPL50, MRPL51, MRPL53, MRPL9, MRPS14, MRPS16,
MRPS18B, MRPS23, MRPS28, MRPS31, MRPS33, MRPS35, MRPS5, MRPS7, MRPS9, MRS2, MRTO4, MSH2, MSH6, MSN, MTARC1, MTCH1, MTCH2, MTDH, MTFR1L, MTHFD1, MTHFD1L, MTHFD2, MTOR, MTREX, MTX2,
MXRA7, MZT1, MZT2A, MZT2B, NAA11, NAA15, NAA20, NAA50, NACA, NADK, NAE1, NAP1L1, NAP1L4, NARS1, NASP, NAXD, NAXE, NBDY, NBEAL1, NCAPG, NCBP2, NCBP2AS2, NCBP2L, NCBP3, NCK2,
NCKAP1, NCOR1, NDC1, NDFIP1, NDFIP2, NDRG3, NDUFA1, NDUFA10, NDUFA12, NDUFA5, NDUFA6, NDUFAB1, NDUFAF6, NDUFAF8, NDUFB2, NDUFB3, NDUFB6, NDUFC1, NDUFS1, NDUFS2, NDUFS5, NDUFV2, NEFM, NEK6, NEK9,
NELFCD, NEMP1, NENF, NEU1, NF2, NFKB1, NFX1, NFYA, NFYB, NFYC, NGDN, NGLY1, NGRN, NHERF1, NID1, NIP7, NIPSNAP1, NKAPD1, NMD3, NME4, NMT1, NMT2, NOC3L, NOL10, NOL11,
NOL7, NOLC1, NONO, NOP56, NOTCH2, NPC2, NPLOC4, NPM1, NR2F2, NRDC, NRSN2, NSA2, NSD1, NSD2, NSF, NSMCE4A, NSRP1, NSUN2, NT5C2, NT5C3B, NTAN1, NUB1, NUCB2, NUCKS1, NUCLEOLIN,
NUDCD3, NUDT15, NUDT16L1, NUDT21, NUDT3, NUDT9, NUP107, NUP133, NUP155, NUP205, NUP50, NUP85, NUP93, NUSAP1, NUTF2, NXF1, OARD1, OAT, OAZ1, OAZ2, OBI1, OCIAD1, ODC1, ODR4, OGA,
OGFRL1, OLA1, OPA1, ORC3, ORMDL1, ORMDL3, OS9, OSBPL9, OSCP1, OSGEP, OSTC, P3H2, P4HA2, P4HB, PA2G4, PABPC1, PABPC3, PABPC4, PACSIN2, PAFAH1B1, PAFAH1B2, PAGR1, PAICS, PAK4, PALLD,
PAPOLA, PARK7, PARL, PARP1, PARP6, PARVA, PBDC1, PBRM1, PCBD1, PCNP, PCTP, PCYT1A, PDAP1, PDCD2, PDCD4, PDCD5, PDE6D, PDHA1, PDHB, PDIA3, PDIA4, PDIA6, PDLIM3, PDS5A, PDXDC1,
PDXDC2P, PDZD11, PEA15, PEBP1, PERP, PEX10, PEX19, PEX26, PEX5, PFDN4, PFDN5, PFKL, PFKM, PFN2, PGAM1, PGAM4, PGAM5, PGD, PGK1, PGM2, PGRMC1, PHAX, PHB1, PHB2, PHF10,
PHF3, PHF5A, PHTF1, PICK1, PIGS, PIN4, PITHD1, PITPNB, PITRM1, PJA1, PKNOX1, PKP4, PLA2G12A, PLCG1, PLEKHA7, PLEKHB2, PLP2, PLRG1, PLS3, PMAIP1, PMP22, PNMA8A, PNN, PNPLA8, PNPT1,
PNRC2, PODXL2, POFUT2, POGLUT2, POLB, POLDIP2, POLE2, POLE4, POLR1B, POLR2B, POLR2C, POLR2D, POLR2E, POLR2K, POLR3C, POLR3GL, POM121, POM121B, POM121C, POMP, POP4, PPA1, PPCDC, PPIA, PPIB,
PPID, PPIE, PPIF, PPIG, PPIL1, PPP1CC, PPP1R14B, PPP1R15A, PPP2CA, PPP2CB, PPP2R1A, PPP2R1B, PPP2R2A, PPP2R2D, PPP2R5C, PPP2R5D, PPP4C, PPP4R2, PPP6C, PPP6R3, PPT1, PPWD1, PRC1, PRCP, PRDX1,
PRDX3, PRDX4, PRDX6, PRELID1, PRKAB2, PRKAR1A, PRKDC, PRMT2, PRNP, PRPF3, PRPF31, PRPF38A, PRPF38B, PRPF40A, PRPF8, PRPS1, PRPS2, PRR13, PRRC2A, PRXL2A, PSAP, PSAT1, PSEN2, PSMA1, PSMA2,
PSMA4, PSMA5, PSMA6, PSMB1, PSMB2, PSMB4, PSMB5, PSMB6, PSMC2, PSMC3IP, PSMC6, PSMD1, PSMD10, PSMD11, PSMD12, PSMD13, PSMD14, PSMD2, PSMD3, PSMD6, PSMD9, PSME2, PSME3, PSME3IP1, PSME4,
PSMG1, PSMG3, PTBP1, PTDSS1, PTGES3, PTMA, PTOV1, PTP4A1, PTP4A2, PTPN1, PTPN11, PTPRA, PTPRF, PTPRS, PTPRU, PTRHD1, PTTG1, PTTG1IP, PTTG2, PTTG3P, PUF60, PUM1, PWP1, PYCR2, PYGL,
QDPR, QKI, QPRT, R3HCC1, RAB10, RAB11A, RAB13, RAB14, RAB1B, RAB1C, RAB4A, RAB6A, RAB6C, RAB6D, RAB7A, RABGGTB, RAC1, RACGAP1, RACK1, RAD21, RAD23A, RAD23B, RAD51AP1, RAD51C, RADX,
RALA, RALBP1, RALY, RAN, RANBP9, RAP1A, RARS1, RARS2, RASSF1, RAVER1, RBBP4, RBBP6, RBBP7, RBBP8, RBFOX2, RBM17, RBM25, RBM27, RBM3, RBM34, RBM38, RBM39, RBMX, RBX1, RC3H2,
RCC2, RCN1, RCN2, RDX, REEP4, REEP5, RER1, REXO2, RFC1, RFC2, RFC3, RFC5, RFLNB, RGS19, RHNO1, RHOA, RIMOC1, RIOK1, RMND5A, RMND5B, RNASEH1, RNASEH2A, RNF10, RNF11, RNF130,
RNF14, RNF141, RNF145, RNF167, RNF187, RNF7, RNF8, RNPEP, RP9, RPA1, RPA2, RPF1, RPF2, RPIA, RPL10A, RPL11, RPL12, RPL13, RPL13A, RPL15, RPL17, RPL18A, RPL21, RPL22, RPL23,
RPL23A, RPL24, RPL26, RPL26L1, RPL27, RPL27A, RPL3, RPL30, RPL31, RPL35A, RPL37A, RPL37AP8, RPL4, RPL5, RPL7, RPL7L1, RPL8, RPL9, RPLP0, RPLP0P6, RPLP1, RPN1, RPN2, RPP30, RPRD1A,
RPS12, RPS13, RPS15A, RPS16, RPS17, RPS19BP1, RPS2, RPS20, RPS21, RPS23, RPS24, RPS25, RPS26, RPS26P11, RPS27, RPS27A, RPS28, RPS29, RPS3, RPS3A, RPS4X, RPS6, RPS7, RPS8, RPS9,
RPSA, RPSA2, RRM1, RRN3, RRN3P2, RRP1B, RSAD1, RSL24D1, RSRC2, RTCB, RTF1, RTF2, RTL8A, RTL8B, RTL8C, RTN3, RTN4, RTRAF, RWDD1, S100A10, SAFB, SAFB2, SAP18, SAR1A, SARAF,
SART3, SAT1, SAYSD1, SBDS, SC5D, SCAF8, SCD, SCO1, SCOC, SCP2, SCRIB, SCRN1, SDHA, SDHAF1, SDHB, SDHD, SEC11A, SEC11C, SEC13, SEC23IP, SEC24C, SEC61A1, SEC61B, SEC61G, SEC63,
SEH1L, SELENOF, SELENOI, SELENOS, SELENOT, SEM1, SEMA6A, SENP2, SEPHS1, SEPHS2, SEPTIN11, SEPTIN2, SEPTIN7, SERAC1, SERBP1, SERINC1, SERINC3, SERP1, SET, SETD7, SETSIP, SF1, SF3A3, SF3B1, SF3B3,
SF3B4, SF3B6, SFI1, SFPQ, SFRP1, SFT2D1, SFXN1, SFXN4, SHC1, SHCBP1, SHISA5, SHQ1, SIGMAR1, SIRAL2, SKA2, SKP1, SLBP, SLC16A1, SLC25A13, SLC25A17, SLC25A3, SLC25A4, SLC25A5, SLC2A14, SLC2A3,
SLC30A9, SLC35B1, SLC35B4, SLC35F2, SLC37A4, SLC39A1, SLC39A6, SLC4A1AP, SLC50A1, SLC6A15, SLC75A1, SLK, SLU7, SMAD5, SMARCA4, SMARCA5, SMARCC1, SMARCE1, SMC1A, SMC2, SMC3, SMC4, SMC6, SMDT1, SMG5,
SMG7, SMIM20, SMIM7, SMPD4, SMS, SNAPIN, SNF8, SNRNP200, SNRNP25, SNRNP40, SNRPA1, SNRPB, SNRPC, SNRPD1, SNRPE, SNU13, SNW1, SNX1, SNX12, SNX18, SNX2, SNX3, SNX5, SNX7, SOD1,
SOD2, SON, SP1, SPARC, SPC24, SPCS3, SPDL1, SPG21, SPINT2, SPTBN1, SPTLC1, SRCAP, SRP14, SRP68, SRP72, SRP9, SRPK1, SRPRB, SRSF1, SRSF10, SRSF2, SRSF3, SRSF4, SRSF7, SRSF9,
SS18, SSB, SSR1, SSR2, SSRP1, SSU72, STAG2, STARD3NL, STARD7, STAU1, STEEP1, STIM2, STIP1, STK24, STK25, STK35, STMN1, STMP1, STRAP, STT3A, STX2, STXBP3, SUB1, SUCLA2, SUCLG1,
SUCO, SUMO1, SUMO3, SUPT16H, SUPT4H1, SUPT6H, SURF4, SYAP1, SYF2, SYNCRIP, SYNGR2, SYPL1, SZRD1, TAF11, TAF13, TAF15, TAF1D, TAF7, TAF9B, TAGLN2, TAP1, TARDBP, TARS1, TATDN1, TAX1BP1,
TBC1D14, TBCA, TBCB, TBCE, TCAF1, TCEA1, TCEA2, TCERG1, TCOF1, TCP1, TDG, TEAD4, TENT4A, TERF2IP, TEX261, TFAM, TFDP1, TFDP3, TFG, TFRC, THAP11, THAP12, THOC1, THRA, THRAP3,
THYN1, TIAL1, TIMCC, TIMELESS, TIMM13, TIMM17A, TIMM22, TIMM23, TIMM23B, TIMM44, TIMM8B, TIMMDC1, TIMP2, TIPIN, TKT, TLCD3A, TM7SF3, TM9SF2, TM9SF3, TMA16, TMA7, TMA7B, TMBIM6, TMCO1, TMED10,
TMED2, TMED9, TMEM106C, TMEM123, TMEM126B, TMEM14A, TMEM14B, TMEM14C, TMEM14DP, TMEM14EP, TMEM167A, TMEM167B, TMEM18, TMEM183A, TMEM183BP, TMEM184B, TMEM203, TMEM230, TMEM242, TMEM259, TMEM38B, TMEM50A, TMEM98, TMPO, TMSB10,
TMSB15A, TMSB4X, TMX1, TNFAIP1, TNPO1, TOMM20, TOMM22, TOMM34, TOMM5, TOMM6, TOMM7, TOP1MT, TOP2A, TOR3A, TP53, TPD52L2, TPGS2, TPI1, TPM3, TPR, TPST2, TPT1, TPT1P8, TRA2B, TRAPPC3,
TRAPPC4, TRIAP1, TRIM44, TRIM8, TRIP12, TRIP13, TRIR, TRMT112, TRUB2, TSC22D3, TSG101, TSLIG1, TSLIG3A, TSN, TSPAN13, TSPAN3, TSPAN33, TSPAN6, TSPYL1, TSPYL2, TSPYL6, TSR1, TSR2, TSR3, TTC1,
TTC13, TTC19, TTC38, TTL, TTLL12, TUBA1A, TUBA1B, TUBB, TUFM, TUG1, TWF1, TXN, TXN2, TXNDC12, TXNL4A, TXNRD1, TYK2, TYMS, UAP1, UBA1, UBA2, UBA5, UBA52, UBAC1, UBAC2,
UBAP2L, UBE2D2, UBE2D3, UBE2E3, UBE2G2, UBE2I, UBE2J1, UBE2K, UBE2M, UBE2N, UBE2NL, UBE2Q1, UBE2V2, UBE2Z, UBE3A, UBE3C, UBE4A, UBN1, UBP1, UBQLN1, UBR5, UBR7, UBTF, UCHL1, UCHL3,
UCHL5, UCK2, UFC1, UFM1, UFSP2, UNC119B, UNC13B, UNK, UPF2, UQCC1, UQCRB, UQCRFS1, UQCRFS1P1, UQCRH, UQCRHL, UQCRQ, URI1, UROD, UROS, USO1, USP1, USP15, USP16, USP22, USP34,
USP47, USP48, USP7, USP9X, UTP18, UTP6, VAMP3, VAMP7, VBP1, VCP, VDAC1, VDAC2, VDAC3, VIRMA, VMA12, VMA21, VOPP1, VPS26A, VPS26B, VPS33A, VPS35, VRK1, VTA1, VTI1A, VTI1B,
WAC, WARS1, WASF2, WASF3, WASHC2A, WASHC2C, WBP11, WBP2, WDR1, WDR26, WDR45, WDR45B, WDR46, WDR6, WDR77, WDR82, WDR83OS, WSB1, WTAP, XPNPEP1, XPO1, XPO6, XPO7, XPOT, XRCC5,
XRCC6, XRN2, XTBD1, XYLT2, YAP1, YARS1, YBX1, YDJC, YIPF1, YIPF3, YKT6, YME1L1, YTHDC1, YWHAB, YWHAE, YWHAG, YWHAH, YWHAQ, YWHAZ, YY1, ZC3H14, ZC3H15, ZC3H7A, ZC3H7B, ZC3HAV1,
ZCCHC17, ZCRB1, ZDHHC16, ZDHHC18, ZDHHC2, ZDHHC3, ZDHHC4, ZDHHC6, ZFAND1, ZFAND2A, ZFP36L1, ZFP62, ZFR, ZFYVE27, ZMAT2, ZMPSTE24, ZMYM4, ZNF146, ZNF207, ZNF267, ZNF317, ZNF511, ZNF638, ZNF746, ZNG1A,
ZNG1B, ZNG1C, ZNG1E, ZNG1F, ZPR1, ZSWIM7, ZWINT, ZZZ3

Study: PMC10244410
